Bronchiolitis obliterans organizing pneumonia
Homo sapiens, Human Phenotype Ontology gene annotations

Bronchiolitis obliterans organizing pneumonia (BOOP) is and interstitial lung abnormalitiy characterized histopathologically by plugs of granulation tissue lying within small airways, alveolar ducts, and alveoli and by chronic inflammatory cell infiltration in alveolar walls. Patients with BOOP generally present with subacute illness, including shortness of breath, fever, malaise, and weight loss.

Identifier: HP:0011945
Synonyms: BOOP; Bronchiolitis obliterans organising pneumonia; Cryptogenic organising pneumonia; Cryptogenic organizing pneumonia
Parent terms: is a Abnormal pulmonary interstitial morphology

Genes with this phenotype in their diseases (2):
- PIK3CG (phosphatidylinositol-4,5-bisphosphate 3-kinase catalytic subunit gamma): immunodeficiency 97 with autoinflammation (OMIM:619802, 1/1)
- UNC119 (unc-119 lipid binding chaperone): idiopathic CD4 lymphocytopenia (OMIM:615518)
